Organism: Xenopus tropicalis
Source: Alliance of Genome Resources disease annotations
Evidence codes: IEA electronic annotation

Associated genes (1):
- ano3 (anoctamin 3): implicated via orthology, IEA based on ANO3 (Hsa)

Disease: dystonia 24
A focal dystonia that is characterized by focal dystonia affecting the neck, laryngeal muscles, and muscles of the upper limbs, and has material basis in autosomal dominant inheritance of heterozygous mutation in the anoctamin 3 (ANO3) gene on chromosome 11p14.
Identifier: DOID:0090052
Synonyms: ANO3-RELATED DISORDER; DYT24
Parent terms: is a autosomal dominant disease; is a focal dystonia
